Organism: Homo sapiens
Source: miEAA, NPInter mature

microRNAs (16):
hsa-miR-130b-3p, hsa-miR-301b-3p, hsa-miR-125a-3p, hsa-miR-449a, hsa-miR-6504-3p, hsa-miR-34a-3p, hsa-miR-130a-3p, hsa-miR-296-3p, hsa-miR-454-3p, hsa-miR-449b-3p, hsa-miR-330-3p, hsa-miR-3666, hsa-miR-301a-3p, hsa-miR-34c-5p, hsa-miR-4295, hsa-miR-506-3p

microRNA set: SNHG8
